TG(18:1(11Z)/22:5(4Z,7Z,10Z,13Z,16Z)/20:4(5Z,8Z,11Z,14Z))
Homo sapiens, Harmonizome dataset HMDB Metabolites of Enzymes

Link: http://www.hmdb.ca/metabolites/HMDB49544
Set type: metabolite
Association: protein-metabolite associations by manual literature curation
Measurement: association by literature curation

Genes (34):
LIPE CEL PNPLA3 DGAT1 LIPG APOC3 CPT1B PNLIP APOE PLB1 CES1 APOA1 PNPLA4 P4HB MOGAT3 LIPC PNLIPRP2 MGLL MTTP SLC27A1 CETP APOA4 MOGAT1 CPT1A PNLIPRP1
LIPF APOA5 CD36 LIPA LPL APOB MOGAT2 DGAT2 CPT2
